Organism: Danio rerio
Source: FishEnrichr library GO Biological Process GeneRIF Predicted zscore
Set type: genes predicted for the term from their co-expression with genes already linked to it

Genes (62):
agt, angptl3, apoa4b.1, apoba, cat, cdo1, cldn15lb, csad, cxadr, cyp27b1, cyp2aa9, cyp3a65, dio1, dio2, eepd1, elovl2, esr2a, esr2b, f10, fbl, fgf19, foxa2, foxa3, gamt, gata6,
gcgra, gpx4a, gspt1l, hamp, hnf1ba, hsd17b4, igf1, igfbp1a, igfbp2a, ihha, leg1.1, leg1.2, lnx2b, met, mttp, myo1b, nr5a2, nucleolin, onecutl, paics, pgrmc1, pllp, rbp4, sdc2, selenoh,
shbg, slc16a1b, slc16a7, slc26a2, slc31a1, slco1d1, snu13b, ssrp1a, tfa, tfr2, tm4sf5, utp25

Gene set: tetrahydrofolate metabolic process (GO:0046653)
